Gi/o-coupled serotonin receptor activity
Mus musculus, Gene Ontology annotations

Combining with serotonin and transmitting the signal across the membrane by activation of the Gi/o subunit of an associated cytoplasmic heterotrimeric G protein complex. The Gi/o subunit subsequently inhibits adenylate cyclase and results in a decrease in cyclic AMP (cAMP) levels.

Identifier: GO:0001586
Synonyms: 5-HT1 receptor activity; serotonin receptor activity, coupled via Gi/o
Parent terms: is a G protein-coupled serotonin receptor activity
Aspect: molecular function
Evidence codes: IEA electronic annotation; ISO sequence orthology; ISS sequence or structural similarity

Genes annotated directly (6):
- Htr5b (5-hydroxytryptamine (serotonin) receptor 5B): enables, ISS
- Htr1f (5-hydroxytryptamine (serotonin) receptor 1F): enables, IEA; ISO
- Htr1a (5-hydroxytryptamine (serotonin) receptor 1A): enables, IEA; ISO
- Htr1d (5-hydroxytryptamine (serotonin) receptor 1D): enables, ISO
- Htr5a (5-hydroxytryptamine (serotonin) receptor 5A): enables, ISS; IEA; ISO
- Htr1b (5-hydroxytryptamine (serotonin) receptor 1B): enables, IEA; ISO
